Phenotype: increased cellular citrate level
Species: Schizosaccharomyces pombe
Database: PomBase single-locus phenotype annotations
Description: A cell phenotype observed in the vegetative growth phase of the life cycle in which the amount of citrate measured in a cell is higher than normal.
Identifier: FYPO:0006135
Synonyms: increased cellular citrate anion level; increased cellular citrate level during vegetative growth
Parent terms: is a increased level of substance in cell during vegetative growth

Genes whose perturbation gives this phenotype (1):
- loz1 (zf-C2H2 type transcription factor): loz1delta (deletion, Other) PMID:28667014
